Organism: Danio rerio
Source: ZFIN single-gene phenotypes, by affected structure or process
Aspect: zebrafish anatomy

Genes whose perturbation gives this phenotype (8):
- alcamb (activated leukocyte cell adhesion molecule b): (physical object quality) WIK/AB + MO1-alcamb ZDB-PUB-091221-5
- bptf (bromodomain PHD finger transcription factor): (increased size) TU + MO2-bptf + MO3-bptf ZDB-PUB-150605-3
- gdf6a (growth differentiation factor 6a): (decreased amount) gdf6a<u768/u768> ZDB-PUB-190220-2
- LOC101883808 (kelch domain-containing protein 1): (decreased amount) WT + MO1-klhdc1 ZDB-PUB-210407-72
- marchf5 (membrane-associated ring finger (C3HC4) 5): (decreased amount) WT + MO1-marchf5 ZDB-PUB-200108-24
- nanog (nanog homeobox): (absent) nanog<ihb97/ihb97> ZDB-PUB-200724-27; (absent) nanog<ihb98/ihb98> ZDB-PUB-200724-27; (decreased amount) WT + MO1-nanog ZDB-PUB-200724-27
- sinup (siaz-interacting nuclear protein): (decreased amount) WT + MO1-sinup ZDB-PUB-050603-9
- tcf7l1a (transcription factor 7 like 1a): (decreased amount) tcf7l1a<m881/m881> ZDB-PUB-190220-2; (decreased amount) WT + MO4-tcf7l1a ZDB-PUB-190220-2

Phenotype: forebrain neural keel
Anterior portion of anterior neural keel that gives rise to the forebrain neural rod.
Identifier: ZFA:0007026
Parent terms: is a anatomical entity; is a portion of tissue; part of anterior neural keel
